Gene list: Potocki-Lupski syndrome
Species: Homo sapiens
Database: Enrichr library Rare Diseases AutoRIF Gene Lists
Set type: genes associated with a disease
Resource: https://amp.pharm.mssm.edu/geneshot/

Genes (34):
- AHR (aryl hydrocarbon receptor)
- ATRX (ATRX chromatin remodeler)
- BMAL1 (basic helix-loop-helix ARNT like 1)
- CRY1 (cryptochrome circadian regulator 1)
- DEAF1 (DEAF1 transcription factor)
- DNMT3L (DNA methyltransferase 3 like)
- DRG2 (developmentally regulated GTP binding protein 2)
- FBXW10B (F-box and WD repeat domain containing 10B)
- FLCN (folliculin)
- GAL (galanin and GMAP prepropeptide)
- GK (glycerol kinase)
- HMG20A (high mobility group 20A)
- KDM1A (lysine demethylase 1A)
- LLGL1 (LLGL scribble cell polarity complex component 1)
- LMNB1 (lamin B1)
- MECP2 (methyl-CpG binding protein 2)
- NSF (N-ethylmaleimide sensitive factor, vesicle fusing ATPase)
- PAFAH1B1 (platelet activating factor acetylhydrolase 1b regulatory subunit 1)
- PEMT (phosphatidylethanolamine N-methyltransferase)
- PER1 (period circadian regulator 1)
- PHF21A (PHD finger protein 21A)
- PMP22 (peripheral myelin protein 22)
- RAI1 (retinoic acid induced 1)
- RASD1 (ras related dexamethasone induced 1)
- RCOR1 (REST corepressor 1)
- RIOX2 (ribosomal oxygenase 2)
- SHMT1 (serine hydroxymethyltransferase 1)
- SMS (spermine synthase)
- SREBF1 (sterol regulatory element binding transcription factor 1)
- SRI (sorcin)
- TCF20 (transcription factor 20)
- TG (thyroglobulin)
- TYR (tyrosinase)
- YWHAE (tyrosine 3-monooxygenase/tryptophan 5-monooxygenase activation protein epsilon)
